Organism: Homo sapiens
Source: miEAA, miRBase Seed family mature

microRNAs (1):
- hsa-miR-3181

microRNA set: UCGGGCC
